Organism: Escherichia coli K-12 MG1655
Source: iModulonDB, dataset precise1k
Method: independent component analysis of an RNA expression compendium
Expression variance explained: 0.32%

Member genes:
- tnaA (b3708): tryptophanase [Amino acid transport and metabolism]
- tnaB (b3709): tryptophan:H(+) symporter TnaB [Amino acid transport and metabolism]

iModulon: Tryptophanase iModulon
Regulator: Crp and TorR and Nac and L-tryptophan
Function: Tryptophan import and catabolism via tryptophanase; indole/pyruvate biosynthesis
Category: Uncharacterized
Overlap with the known regulon: precision 100%, recall 100%
